GO term: CD4 receptor binding
Species: Bos taurus
Database: Gene Ontology annotations
Description: Binding to a CD4, a receptor found on the surface of T cells, monocytes and macrophages.
Identifier: GO:0042609
Parent terms: is a signaling receptor binding
Aspect: molecular function
Evidence codes: IBA biological aspect of ancestor; IEA electronic annotation; ISS sequence or structural similarity

Genes annotated directly (5):
- CD74 (CD74 molecule): enables, IEA
- HMCN2 (hemicentin 2): enables, IBA
- LCK (LCK proto-oncogene, Src family tyrosine kinase): enables, IEA
- PLSCR4 (phospholipid scramblase 4): enables, IEA
- SPG21 (SPG21 abhydrolase domain containing, maspardin): enables, ISS; IBA
